Relations of Homo sapiens HTR2A in curated interaction databases, through Pathway Commons

HTR2A interacts with ANKS1B (IntAct/DIP/HPRD) [PMID 16537434]; ARF1 (BioGRID) [PMID 14573774, 16545942]; ARF6 (BioGRID) [PMID 14573774, 16545942]; ARRB2 (IntAct/DIP) [PMID 26158621]; CBL (BioGRID) [PMID 21464131]; CNR1 (IntAct/DIP) [PMID 26158621]; DLG1 (BioGRID) [PMID 24989932]; DLG4 (BioGRID/HPRD) [PMID 12682061]; DRD2 (IntAct) [PMID 20888323]; EIF3F (IntAct/DIP/HPRD) [PMID 16537434]; FKBP1A (BioGRID) [PMID 15190056]; GLUL (IntAct/DIP/HPRD) [PMID 16537434]; GNA11 (HPRD) [PMID 11916537]; GNAI1 (HPRD) [PMID 11916537]; GNAQ (HPRD) [PMID 11916537]; GRM2 (IntAct/DIP) [PMID 18297054]; HTR1A (IntAct) [PMID 28920103]; HTR2B (IntAct) [PMID 28258217]; HTR2C (IntAct) [PMID 28258217, 30157263]; JAK2 (BioGRID/HPRD) [PMID 9169451]; LYN (BioGRID) [PMID 23503679]; MAP1A (IntAct/DIP/HPRD) [PMID 16537434]; MPDZ (IntAct) [PMID 11150294]; MRPL28 (IntAct/DIP/HPRD) [PMID 16537434]; NDUFB10 (IntAct/DIP/HPRD) [PMID 16537434].
HTR2A interacts with NME3 (IntAct/DIP/HPRD) [PMID 16537434]; NTRK3 (IntAct/DIP/HPRD) [PMID 16537434]; OXTR (IntAct) [PMID 31038917]; PON2 (IntAct/DIP/HPRD) [PMID 16537434]; PPP5C (IntAct/DIP/HPRD) [PMID 16537434]; RPS6KA3 (IntAct/DIP/HPRD) [PMID 16537434]; WRNIP1 (IntAct) [PMID 26617989].